# PMC5727250 F1

Organism: Homo sapiens
Source: Enrichr library PFOCR Pathways 2023
Set type: genes read from a pathway figure of a published paper
Resource: https://pfocr.wikipathways.org/

Genes (17):
APC AXIN2 GSK3B LEF1 LRP5 LRP6 MYC RAC1 RHO ROR1 ROR2 WNT10B WNT11 WNT16 WNT3 WNT3A WNT4

Study: PMC5727250
